Organism: Homo sapiens
Source: MSigDB 2026.2.Hs, GO molecular function

Members (14):
- AK1 (adenylate kinase 1)
- AK4 (adenylate kinase 4)
- AK5 (adenylate kinase 5)
- AK7 (adenylate kinase 7)
- AK8 (adenylate kinase 8)
- AK9 (adenylate kinase 9)
- CMPK1 (cytidine/uridine monophosphate kinase 1)
- CMPK2 (cytidine/uridine monophosphate kinase 2)
- NME1 (NME/NM23 nucleoside diphosphate kinase 1)
- NME2 (NME/NM23 nucleoside diphosphate kinase 2)
- NME3 (NME/NM23 nucleoside diphosphate kinase 3)
- NME4 (NME/NM23 nucleoside diphosphate kinase 4)
- NME6 (NME/NM23 nucleoside diphosphate kinase 6)
- NME9 (NME/NM23 family member 9)

Set: GOMF_NUCLEOSIDE_DIPHOSPHATE_KINASE_ACTIVITY
nucleoside diphosphate kinase activity
Exact source: GO:0004550
